NCIH854
Homo sapiens, Harmonizome dataset CCLE Cell Line Gene Expression Profiles

cell line derived from lung (Cancer Cell Line Encyclopedia)

Set type: cell line
Association: gene-cell line associations by differential expression of gene across cell lines
Measurement: gene expression by microarray

High expression (618):
IHH, TM4SF5, MUC2, MC4R, UNC13A, GRIP2, SPRED2, TACR2, GALNT5, TMEM212, MAP4K3, GNRH2, CRYBA2, WNT4, PIWIL1, CLDN18, F5, RAP2A, UBE2R2, TLDC2, TAF1A, TFF3, TRAPPC9, MIA3, LOC145837,
TLE3, PTPRA, MAP3K5, DOCK6, CST3, RNASE4, INPP1, SPHK2, GMDS, SEZ6L2, ANG, CTF1, LINC00261, TMEM181, SDK1, BAG1, AZGP1, GRIN2C, C17orf100, LMBRD1, B3GNT3, ARFGEF3, YAE1, FXYD3, RANBP3,
CDCA7L, B3GALT2, BSND, SFI1, KCNG3, LOC728730, HDAC11, DGKQ, SLC35D3, NXPE4, SLC9D1, S100A14, PIGZ, EPHA4, MFSD6, SLC22A23, AGO2, JPH1, TM9SF4, BTG1, OTULINL, MGAT4A, TMPRSS12, MARF1, LRP5,
NEURL1, SIDT1, SLC33A1, VAPB, UGT2B15, UCKL1, SAXO5, SACK1E, SSUH2, PLS1, DLL4, PIGT, KLK1, CREB3L1, FOXA2, ASIC2, GPR153, ZNF160, PTPRH, CHMP5, SIRT6, CHGB, TRAPPC12, AKR7A3, LCK,
DCAF10, LINC00112, DCAF12, TFF1, CLDN12, RANBP2, NTS, GALNT18, HTR2A, MSMB, AZGP1P1, BPIFA2, MOGAT3, REG4, SEC23B, CDC34, UPF1, ARHGEF16, MCF2L, FOXA3, R3HDM4, DEDD2, ADAM28, PPP1R36, DYNLRB1,
LTBP4, NDRG1, BPIFB2, NLRP6, STX7, LDLR, GSN, RRBP1, PAH, PTK6, PTGDR2, MAP7, MUC5B, REXO1, EPHA10, UBOX5, KHNYN, ZSWIM5, CACFD1, HIGD1A, BCL2L10, ZKSCAN1, MPV17L, TMEM61, MST1,
GAREM1, CAMSAP3, HEXA, CA8, MIER2, CNPPD1, SELENOW, TENT5A, PRSS3, DNAJC12, STIM2, KCNF1, LRP5L, FCGBP, PGPEP1, LOC400940, CEACAM1, APOM, SMCO4, POLM, LOC284294, DISP2, MMP10, RBBP8NL, EDEM2,
RDH10, TMED10, ZMYND8, KLHL35, TULP4, IL1RAPL2, TRIQK, MYO15B, PPP2R5C, CFAP65, EIF4A2, QSOX1, KLHL32, TFF2, ITLN1, STX1A, PHAF1, FAM110C, TMEM230, SKAP1, FOXP4, VIL1, CAPN5, TDP2, CALM1,
CLRN3, ADNP, CRTC1, TAAR1, SPATA6, SLC17A9, ESYT3, CACNA1H, VGF, IL23A, ANTXR2, RSPO1, ATG9B, ENTPD6, GNAI1, SOX30, HS3ST5, ATOH1, CAPN9, HPN, MDK, ZNF622, ARHGEF38, PEX7, SNX9,
MYO7A, LOC100505711, GOLT1A, STXBP5, FANCL, MYDGF, CGNL1, ABHD3, LIPH, B3GNT6, PSMF1, HEPACAM2, ZBTB7A, LOC339352, CCDC159, ST6GALNAC1, LOC100507513, EPHB3, SP5, LOC100652770, SIX2, C2CD4A, SPNS2, MYOM3, NTSR1,
CAPN8, AIFM3, SDR16C5, SLC45A3, SLC4A11, SLC39A11, SOX14, PLCB1, TMEM163, PDIA6, PTPRN2, DDRGK1, RGS7, ASPHD2, NFX1, ORMDL3, PLA2G12B, SMPD3, DLL3, LOC100506860, YPEL4, SFT2D3, NKX2-3, MPL, GBA2,
CD164, NXPE1, PAK1, HID1, LOC648691, RIOK3, SGSM1, PRSS36, ATP2C2, RIMBP2, TM9SF2, IRGQ, MGST2, KCNH8, CCK, LINC00589, ATP4B, USH1G, GRPR, MARCKSL1, ARHGEF4, ATRAID, VTN, DYRK2, TMEM176A,
SPATA19, OSBP2, VPS54, C2CD4C, BSG, SMIM26, PRKAB2, GSK3A, ZNF562, TMEM94, ATP2A3, TMEM53, FIBCD1, IRS2, PHGR1, SHISA2, PCMTD2, IL20RA, LGI2, LNX1, HCG11, RPP25L, COBL, ACE, SOX4,
STK35, MRGPRX4, PDSS2, AGRP, SOX13, HES2, FRMPD3, A1CF, HMGCL, MRPS26, TACC2, DHRS4-AS1, DNAJC3-DT, PPDPF, PRSS3P2, TTC39A, MAP2K3, HAR1A, KLK12, CNTD1, AKAP12, SERPINA1, TMEM198, ANKRD53, RAB40B,
CILK1, OBP2A, LFNG, DQX1, LY6G6E, RPH3AL, ZBTB20-AS1, LOC389332, SMPDL3A, CDK5RAP1, HOXB9, TMEM176B, TBC1D8, C1QTNF1, JAG1, NUDT14, TRIM44, KLK3, OSBPL2, SCRT1, ANGPTL8, MARCKS, SLC16A9, LOC100506929, WDTC1,
IL10RB, DIP2C-AS1, DYNLT1, SYP, DNAJC5, NDUFB6, APOF, OSBP, TEDDM1, CHN2, TMEM45B, ZNF784, SERPINA10, FZD10, FAM131B, RAB11B, PPP2R2A, MEIS3, CLVS1, SLC18A1, PRKCI, ZNF653, ANKRA2, DNM1P46, GOLGA7B,
TNR, SERPINI1, TNFRSF11B, PIGO, TRIM15, AWAT1, GID8, NAPB, EXD2, LDB3, SCN2B, UBAP1, CHRM4, ZNF672, ERN2, GTF2H5, CD320, FREM1, MORC2, LOC286114, LOC441179, PLAAT1, SYT13, SLC1A7, TMPRSS4,
ANXA13, NR4A2, HNF1A, MEP1A, CFAP74, NUDT16L2P, YWHAH-AS1, NEBL, C8orf82, ZNF143, PLPP2, FKBP2, TTTY11, ONECUT2, HOXD1, RETREG1, CDC25B, BCAS1, ST18, R3HDML, ZNF34, HNF4A, CHRNB2, STPG3, RASA3,
EDEM3, SBSPON, PROSER3, RFPL3, DNAJC6, APOB, RIMKLA, UBAP2, NAT8, HAGLR, LINC01558, GORASP2, LOC728819, PWRN1, KDM3A, ITFG1, KIFAP3, MYO1D, DDOST, HDAC1, RTBDN, ITPR3, CTDP1, MS4A8, PRLHR,
ERICH6, RAB11A, INSR, ADAP1, BSDC1, ONECUT3, DUSP8, C11orf71, HOXB5, LOC100505774, CLCA1, THPO, PTGR3, LOC100507277, KRABD2, KLF13, NR0B2, GH2, CALY, STK40, RPE65, GRK5, SS18L1, TAF4, HOXB8,
NAA20, EXPH5, CRISP3, SHC2, OSTCP1, RPN2, LSAMP-AS1, POU2AF2, TMEM62, H3-4, PHLDA2, LY6H, KLC2, GUSB, ABCA17P, AGR2, CEACAM6, EGR3, TSHZ1, C3orf49, OOSP2, CES3, PIGU, ARHGAP6, CSNK2A1,
ARL14, ASGR1, GPBP1L1, EGR4, KCNK9, ASPHD1, TAS2R16, SCG2, PRSS1, SSR3, B4GALT1, S100A6, CYP3A5, IRF2BP1, PRAC2, KAT8, PROX1, LOC100505920, DNAJC5G, GRAMD4, SERAC1, SSR4, PITX2, GALNS, KIF3B,
CFAP157, DOP1B, CA9, C17orf58, EPB41L4B, SYT7, HOXA7, B3GALT6, SEMA3E, GJB4, TEX26, TPD52, HNF4G, TPSG1, H2AP, OPALIN, PPFIA3, OS9, PMFBP1, KCNH2, SPIRE2, SMIM24, SLC36A4, CYP1A2, CDIPT,
GABRA2, SOBP, MYO7B, GANAB, SPOCK2, CDC42EP5, NAB1, AGAP3, MYT1, TESK2, TRIM8, BICDL1, SSR2, CD163L1, PPIB, EFNA1, MTNR1B, BPIFB4, PET100, C1orf94, IBTK, SOHLH1, C1orf210, ZNF600, PRSS55,
ISX, PPM1L, OR2K2, IRF6, SCN7A, GUCY2C, NPW, RFX6, AGAP1, LSMEM2, CAMK2N1, SHB, OTUD7A, CAMK2D, CRNKL1, UTF1, ARHGAP5, DSG2

Low expression (335):
IFT25 PSMA4 UNC45A SNRNP25 HSPA9 CEP43 S100PBP MRPL18 MAP3K4 MRPS11 PFN4 MRPL28 SLC25A14 CRYZL1 MEF2A OSBPL11 HAUS6 METTL6 ING2 TAF9 CCP110 TMEM9 SAXO6 PLRG1 PRIMPOL
NDUFS8 POLD3 PUM3 ETF1 MORF4L1 SETD4 ITGAE NUP107 MBD4 ANKRD54 CEP135 PSMB1 TCP1 NUP54 IDH3A TRIM38 GEN1 PSMB10 GEMIN5 MRPL46 SLBP USP16 DHX29 RAB11FIP2 TNRC6A
CDC23 CSTF2 TBP ZYG11B HPF1 IK DONSON RPAP3 NSDHL PDCD2 PHAX ERMARD MTERF1 TRAPPC11 RNASEH2B MGA ZNF75A STEEP1 DNAJC8 TP53BP1 CEP78 BHLHE23 EIF2S1 EBNA1BP2 NAA10
GTF2H1 CEP19 FAABTP TIMM8A CCDC47 CDK2 DNTTIP2 GIT2 IARS1 ZNF189 TSC22D1-AS1 SPDL1 TIMM17A C6orf120 POLR3K MDH1B SRP19 CFAP97 NOL8 WDR73 BRCC3 PDHA1 IFT57 CIZ1 ZNF326
ANKRD52 EXOSC9 USP44 DDX53 RWDD3 SNX2 BNIP2 UBE2A RADIL HPS5 ATG10 SREK1 THOC1 FAM13B FURIN TRNT1 MAPK9 SNAPC1 MOB1A WFDC10B ZFYVE16 G3BP1 DCUN1D4 ZMYND19 NEK1
PLPP1 ABCC1 FKBP15 MTERF3 PSMA1 SHMT1 HDAC3 HAT1 HDDC2 ADH5 SACS LRRC58 DYNC2LI1 POLK LUC7L BRD3OS ATOX1 CASP3 GLMN H4C7 SFT2D1 HRAS CCDC138 SHCBP1 CIP2A
NEIL3 KIF2A CENPU GCLM MSANTD3 FANCI TRAF3IP2 TTF1 ALPK1 TRMO MGAM BAD SMYD4 B3GLCT WDR41 SCOC NMRK2 CMSS1 ZFX GLB1L3 UHRF2 PRC1 CDC6 NDUFAF8 TWSG1
VPS33B RBBP7 NPRL3 DENND10P1 CASP7 CRTAP RANBP6 BLM RBMS1 SETX PRR11 BICD2 DNAJC27 ARF3 ELK4 DIMT1 NTAN1 NUBP1 C2CD2 TOR3A NEDD1 HYKK ANAPC4 IQGAP1 CHML
CFAP119 CREM CENPS RAP2C DDX42 HAUS3 TWF2 PSPH HYCC1 BNIP1 DNAJC2 HSPA4 CMC4 FUNDC1 FAH NIT2 MED7 AKR1B1 SPACA9 INVS RBM41 DNAJC13 TCOF1 DIAPH3 SKIC8
PSMC5 MRRF RILPL2 CDC27 ACAT2 WDR53 EXOSC2 INTS12 FNIP1 PMEL MTIF2 NOC3L TMEM138 ATP5PB ST8SIA5 ZNF148 TBK1 IL6ST TYW3 PGBD3 UBLCP1 HECW1-IT1 C15orf40 ZBTB43 CREB3L3
DDX20 PSMD12 SASS6 CYB5A PSIP1 PCTP TSPAN4 CHD1 CHAF1B MAT2B DPY19L1 SNHG9 COQ10A GINS4 EIF2S3 PSMB7 GRPEL2 PSMG1 DNAJC25 BRCA1 DNM1L XRCC2 HELLS BRCA2 PDE8A
LITAF FNBP1 CD19 NMI CCNE1 RBM25 NKIRAS1 EIF2AK2 LAP3 LOC285000 PPWD1 HCCS PSMB4 ANKS3 AGPAT4-IT1 ATP10D IPO11 ATR NDUFA8 ACSBG2 CUL2 ATP5PO EPHA6 ZNF597 ADA
APOO IQCF6 POLR2J PBX2 ABCB4 LRRC40 TBC1D13 COTL1 AIFM1 HYLS1 MCM5 POLR2B TENT2 FAM53C SLF1 ORC1 UFSP2 NEDD4 KCNB1 USP1 MOV10 RALBP1 GIN1 SMC2 PLAC8L1
NUP98 MGP BRIP1 SRM PCDH9 CENPN FHOD1 VAMP7 COA1 XPO1
